Gene set: Lung V2 (HLCA)-ann Level 4-SMG Duct
Species: Homo sapiens
Database: Enrichr library Azimuth 2023
Set type: marker genes of a cell type
Resource: https://azimuth.hubmapconsortium.org/

Genes (9):
- ALDH1A3 (aldehyde dehydrogenase 1 family member A3)
- AZGP1 (alpha-2-glycoprotein 1, zinc-binding)
- LTF (lactotransferrin)
- MARCKSL1 (MARCKS like 1)
- PIGR (polymeric immunoglobulin receptor)
- RARRES1 (retinoic acid receptor responder 1)
- SAA1 (serum amyloid A1)
- SELENOM (selenoprotein M)
- ZG16B (zymogen granule protein 16B)
